Hepatitis C virus HCT27: curated Gene Ontology annotations
Source: UniProt-GOA
Evidence codes: ISS sequence or structural similarity

host cell cytoplasm (cellular component, GO:0030430)
- P27955 (Genome polyprotein): located in, ISS

host cell endoplasmic reticulum membrane (cellular component, GO:0044167)
- P27955: located in, ISS

host cell lipid droplet (cellular component, GO:0044186)
- P27955: located in, ISS

host cell mitochondrial membrane (cellular component, GO:0044191)
- P27955: located in, ISS

host cell nucleus (cellular component, GO:0042025)
- P27955: located in, ISS
